ABprapappppp
Caenorhabditis elegans, WormBase anatomy annotations

embryonic cell

Identifier: WBbt:0006731
Parent terms: is a apoptotic cell; is a embryonic cell

Genes expressed here (4):
- egl-18 (Putative transcription factor egl-18): WBPaper00004833
- elt-6 (Transcription factor elt-6): WBPaper00004833
- hcp-3 (Histone H3-like centromeric protein hcp-3): uncertain, WBPaper00005281
- ten-1 (EGF-like domain-containing protein;Teneurin-1;Tox-GHH domain-containing protein): WBPaper00025239
